Organism: Homo sapiens
Source: miEAA, NPInter mature

microRNAs (8):
- hsa-miR-93-3p
- hsa-miR-409-5p
- hsa-miR-106b-3p
- hsa-miR-20b-3p
- hsa-miR-106a-3p
- hsa-miR-519d-3p
- hsa-miR-526b-3p
- hsa-miR-6872-5p

microRNA set: ZNF143
